Organism: Homo sapiens
Source: Rat Genome Database disease ontology annotations
Evidence codes: IAGP association of genotype and phenotype

Genes annotated directly (1):
- TRPV4 (transient receptor potential cation channel subfamily V member 4): IAGP from ClinVar; IAGP from OMIM; IAGP from ClinVar PMID:20503319; 1 more

Disease: spondyloepiphyseal dysplasia Maroteaux type
An osteochondrodysplasia characterized by dysplastic epiphyses, short stature appearing in infancy, short neck, short and stubby hands and feet, platyspondyly, severe brachydactyly, and pelvic abnormalities that has material basis in heterozygous mutation in the TRPV4 gene on chromosome 12q24.11.
Identifier: DOID:0111553
Synonyms: pseudo-Morquio syndrome, type 2; SEDM; SED, Maroteaux type; spondyloepiphyseal dysplasia of Maroteaux
Parent terms: is a autosomal dominant disease; is a spondyloepiphyseal dysplasia
